cobalamin transport
Pseudomonas aeruginosa PAO1, Gene Ontology annotations

The directed movement of cobalamin (vitamin B12), a water-soluble vitamin characterized by possession of a corrin nucleus containing a cobalt atom, into, out of or within a cell, or between cells, by means of some agent such as a transporter or pore.

Identifier: GO:0015889
Synonyms: vitamin B12 transport
Parent terms: is a vitamin transport; is a nitrogen compound transport
Aspect: biological process
Evidence codes: IBA biological aspect of ancestor; IEA electronic annotation

Genes annotated directly (4):
- cobD (cobalamin biosynthesis protein CobD): involved in, IEA
- cobQ (cobyric acid synthase): involved in, IEA
- PA1271 (tonB-dependent receptor): involved in, IEA; IBA
- PA4045 (hypothetical protein): involved in, IBA
